Curated Gene Ontology annotations of one organism
Evidence codes: EXP inferred from experiment; IDA direct assay

carbohydrate catabolic process (biological process, GO:0016052)
- SKA58_08619 (D-mannonate dehydratase): involved in, IDA PMID:24697546

L-rhamnonate dehydratase activity (molecular function, GO:0050032)
- rhmD (L-rhamnonate dehydratase): enables, EXP PMID:19187228

L-rhamnose 1-dehydrogenase activity (molecular function, GO:0050034)
- LRA1 (L-rhamnose 1-dehydrogenase (NAD(P)(+))): enables, EXP PMID:19187228

magnesium ion binding (molecular function, GO:0000287)
- SKA58_08619: enables, IDA PMID:24697546

mannonate dehydratase activity (molecular function, GO:0008927)
- SKA58_08619: enables, IDA PMID:24697546

Organism: Sphingomonas sp. SKA58
